Organism: Homo sapiens
Source: MSigDB 2026.2.Hs, GO molecular function

Members (5):
- ANXA1 (annexin A1)
- ANXA2 (annexin A2)
- ANXA2P2 (annexin A2 pseudogene 2)
- ANXA8 (annexin A8)
- PLA2R1 (phospholipase A2 receptor 1)

Set: GOMF_PHOSPHOLIPASE_A2_INHIBITOR_ACTIVITY
phospholipase A2 inhibitor activity
Exact source: GO:0019834
